Organism: Candida albicans SC5314
Source: Gene Ontology annotations
Aspect: biological process
Evidence codes: IBA biological aspect of ancestor

Genes annotated directly (1):
- FGR32 (Fgr32p): involved in, IBA

GO term: clathrin coat disassembly
The disaggregation of a clathrin coat into its constituent components; results in stripping or removing the clathrin coat from clathrin-coated vesicles (CCV) before fusing with their targets. CVVs transport cargo from plasma membrane and trans-Golgi to the endosomal system.
Identifier: GO:0072318
Synonyms: clathrin-coat disassembly; clathrin-coat uncoating; clathrin-coated vesicle uncoating
Parent terms: is a vesicle uncoating; part of clathrin-dependent endocytosis
